Organism: Homo sapiens
Source: ChEA3, ARCHS4 co-expression library
Content: the 300 genes whose expression follows the factor's most closely across public RNA-seq samples

Co-expressed genes (300):
MEOX2, DKK2, SOSTDC1, WIF1, HOXD10, CDC50B, PNMA5, FZD1, ZNF646P1, SIX1, DNM1P17, ATP5F1AP8, TMTC2, OR4A17P, OR4C15, HOXC12, HOXD9, TGFB2, DDX11L5, MTCYBP9, EPHA5, TMT1AP1, SLC2AXP1, PCDHGB1, HMGB3P18,
SCN4B, OR4K7P, HOXD4, FLYWCH1P1, MAGEB6B, FTLP16, OR10H3, KRT8P51, ADAMTSL1, RPS3AP2, KANK4, CBLL2, HOXD11, POU4F2, FAM90A17, ADGRA3, UQCRC2P1, NR2F1, OR6C72P, EDNRA, HOXD13, GRXCR2, SIRPB3P, SAGE2P, USP17L10,
TENT5D, OR10Z1, NPBWR2, DDX18P1, TRPC6P1, MTCO3P40, SIX4, USP41P, MROH3P, OR52J2P, OSR1, PKDCC, FEM1AP2, PRKD3, TARDBPP1, KRTAP24-1, MTND5P18, EMILIN3, OR3A5P, PPP1R26P2, SLC9A3P3, ANXA1, DNM1P46, COL5A2, OR10J4,
OR4K6P, CACNA1G, ST6GALNAC2P1, EBF2, ENPP6, ELOA3BP, KRT8P35, NR2F2, MEOX1, MTCYBP10, TRIM43CP, PAPSS1, HOXC11, TNFRSF19, TSPAN9, TLE1, SLC18A1, NFATC4, MED6P1, MAGEA4, CUBNP1, ESPNP, RNF144A, ADM2, ZNF804B,
IL17RD, LTV1P1, OR1R1, HOXD3, HNRNPRP1, ZNF123P, RPL13AP25, PPP1R26P4, ESRRAP2, PIP5KL1, KRTAP19-5, MTND4LP25, NCAPGP2, CEP295NL, FSD2, COL14A1, MYH13, RIC3, CBLB, OR7H2P, SAPCD2P4, UBAP2L, BNIP3P19, OR6S1, EGFLAM,
OR7C2, ADAM30, OR1A2, NUTM2B, HSPA12A, SNHG33, OR8H1, SLC35G4, RBM22P3, OR13C6P, OR1L8, EDDM3DP, MCTP2, FAM47B, LRRC34P2, REXO1L6P, SLC22A20P, OR2S1P, SPRY2, OR10G1P, HOXD1, DUXAP2, MRGPRG, HOXC10, P2RY4,
TRIM17, STUM, RAB11AP2, FKBP10, KRAS, ZNF273, SHC1P1, HOXB3, UBTFL10, CNGA2, OLFML1, CNN2P10, RNY4P13, OR2AI1P, REM1, CYCSP27, TTLL13, RSU1, VN1R37P, THRAP3P1, FAM218BP, USP24P1, SIAE, HOXC4, GPC4,
RPF2P1, ITM2C, FIBCD1, SALL4P6, DKC1, WWC3, OR13F1, POGLUT3, GTF2IRD2P1, RXFP3, AMOTL1, VN1R25P, HOXC6, HINT3, ALX4, FGF11, CRABP2, KRT8P10, SEC11B, GGTLC3, OR52J3, SHC1, NRP2, VIM, VDAC1P12,
CGB1, GLT8D2, GPR25, KRT8P5, FOXR2, LYZL1, OR7E145P, DLX4, INTS3, ELL2P1, HOXB6, AGTR1, ECEL1, RTL9, OR4A47, NXPH4, ADD3, MRPS5P3, PIP5K1A, GOLGA8F, SLC47A1P1, OR11H1, CUX2, CTAG2, BAK1P2,
DNM1P49, SPRY4, COL16A1, HTR1E, P2RX3, OR4D6, CACNA1H, ADAMTS9, TNRC18P1, PDHA2, CPT1A, RARG, PLEKHG1, SLCO1B7, THBS3, USP32P3, PSAT1P1, PLEKHA3P1, ANKRD26P1, PPIAP17, IMP3P1, HOXB9, SELENON, FEM1AP4, CCN4,
WDR87, TUBB8P4, KDELR1, WNT5A, PRDM6, HOXB8, CHD3, AUTS2, ALCAM, DNM1P32, OR8I2, OR2J2, OR5A1, OR4X1, MSGN1, MS4A4E, HOXD8, FRG1HP, TAF1D, GOLGA2P7, MAGEB5, MTCO3P18, ATP1B3P1, SYT14P1, IGHV3-76,
DRC11L, UBA1, LAMB2, OR14J1, CYP4F27P, KRT8P48, CALHM4, SLCO2A1, OR7C1, FAM90A9, OR10G2, CYP3A54P, TMEM278, CIMAP1A, VN1R10P, DUX4L19, KLK14, DDR2, OR51L1, ADAMTS17, GTF2I, MS4A5, METTL21C, REXO1L2P, ADGRA2

Transcription factor: HOXD12 (homeobox D12)
